Organism: Homo sapiens
Source: Alliance of Genome Resources disease annotations
Evidence codes: IAGP association of genotype and phenotype

Associated genes (1):
- TBC1D32 (TBC1 domain family member 32): implicated, IAGP

Disease: retinitis pigmentosa 100
A retinitis pigmentosa characterized by the onset of night blindness in childhood or young adulthood, followed by progressive visual field constriction and that has material basis in compound heterozygous mutation in the TBC1D32 gene on chromosome 6q22.
Identifier: DOID:0061298
Synonyms: RP100; TBC1D32-RELATED DISORDER
Parent terms: is a autosomal recessive disease; is a retinitis pigmentosa
